Organism: Mus musculus
Source: CellMarker 2.0
Tissue: Heart muscle
Condition: normal

Marker genes (5):
- Acta2 (actin alpha 2, smooth muscle, aorta): experiment (PMID 31365875)
- Cnn1 (calponin 1): experiment (PMID 31365875)
- Myh11 (myosin, heavy polypeptide 11, smooth muscle): experiment (PMID 33296652)
- Myl9 (myosin, light polypeptide 9, regulatory): experiment (PMID 31365875)
- Tagln (transgelin): experiment (PMID 31365875)

Cell type: Smooth muscle cell, Heart muscle
Cell Ontology: CL:0000192
Papers: Single-Cell RNA-Seq of the Developing Cardiac Outflow Tract Reveals Convergent Development of the Vascular Smooth Muscle cell. Cell reports 2019 (PMID 31365875) | Cell-Type-Specific Gene Regulatory Networks Underlying Murine Neonatal Heart Regeneration at Single-Cell Resolution. Cell reports 2020 (PMID 33296652)
